Itgav
Mus musculus, miEAA, miRTarBase mature

microRNAs (13):
- mmu-miR-1190
- mmu-miR-15a-5p
- mmu-miR-15b-5p
- mmu-miR-16-5p
- mmu-miR-1906
- mmu-miR-1907
- mmu-miR-195a-5p
- mmu-miR-1968-5p
- mmu-miR-214-3p
- mmu-miR-322-5p
- mmu-miR-497a-5p
- mmu-miR-761
- mmu-miR-883a-5p
